Organism: Homo sapiens
Source: KEA3, STRING library
Content: functional partners from STRING

Associated proteins (306):
RCAN1, DIPK1A, ABO, HSPA2, SLC25A13, CETN3, MAML2, ZFP36L1, APMAP, PFKFB1, STRN4, BMP2K, SYTL3, NF2, ARHGAP20, BCL2L11, KLHL30, ATF6, FASN, TAOK2, MLXIPL, DSCAML1, PROZ, CREB1, USP47,
SLAIN1, RNF19A, DONSON, CSNK1A1L, ZNF423, FBXW7, CKAP5, MARK1, FOXO3, AKAP1, ARHGAP22, ZYX, ALG9, MEF2C, ZNF507, IP6K3, SENP5, RNF111, SLK, NFATC1, GAB3, THAP12, HSF2BP, TTC12, SYNE2,
LST1, RPTOR, IRS2, TBC1D16, CCKBR, PTTG1, STK3, INS, NKAPD1, IRS1, ACSF2, GAB2, PRKAB2, HDAC10, GPR37L1, FAT4, LIMS1, NALCN, NEK5, SRF, PRKAB1, CEBPA, MELK, NEDD9, SYNRG,
ITPR1, TULP2, MAP3K9, MARK2, ICA1, FBXW11, TBC1D5, NUAK1, A1BG-AS1, ANLN, IBSP, KIN, AASDH, BRSK2, WWC1, CCNB1, YWHAG, GCG, SRMS, NAB2, GBA1, NEK11, HIC2, PASK, TCL1B,
GNGT2, OSBPL10, DIPK1C, TBC1D4, TRIM62, ITPKB, MARK3, CAMKK2, PPP3CA, INAVA, POU2AF3, NTSR2, MMEL1, PRKACA, BTG2, STK11, ICA1L, PPP1R12A, NBR1, RUNX2, HDAC4, CDC20, GAK, CLIC1, CXCL8,
PTGER3, SLC25A12, SFN, PALM2AKAP2, MITF, NEK1, B3GNT8, ABLIM1, ZNF718, PTPN13, HERC4, ZNF337, GAB4, CRTC3, RPS27A, TAOK1, DMTF1, AKT2, PPP2CA, HDAC6, HDAC9, LATS1, IFIH1, CEND1, SRPK2,
LIPE, NCOR1, GNG8, NUAK2, GATA2, FOXO1, TRIM28, YWHAZ, NTSR1, PLEKHO1, LRRC40, AKT1, METTL24, YWHAH, PRKACG, ZNF791, BGLAP, PIK3R1, HUNK, BTG4, ADCK2, PPIH, NFATC2, LRRC28, DMBX1,
YAP1, TXNIP, CD99, TCL1A, ZNF296, SH2B3, PJA2, RSU1, ZNF655, LPIN1, PRKAA1, PPP4R3B, PHLDB1, G6PC1, AKT3, NR4A1, CDK1, SPHK1, PIH1D2, TXNDC9, STRADA, DIXDC1, ADRA1D, YWHAB, CDK5R1,
HASPIN, ALPL, PCK2, HUS1B, CRTC2, MAP4, TRAK2, WDFY3, HDAC5, CALR, DLAT, CABIN1, MTDH, PTPA, CDK4, MTOR, PPP3CB, OGT, ADIPOQ, AKAP5, UBE4A, SIAE, SIRT1, AVPR1B, BCL9L,
POMC, BRSK1, CLASP2, MARK4, BEX5, PPP1R12C, IGF1, PRKD2, PPP2R1B, SIK1, PALS1, YWHAE, GCGR, HAP1, PPP2R2C, PPP2R1A, PRKACB, RCAN2, CEP250, BTRC, CLEC16A, PATJ, MIB2, PCK1, RCAN3,
CREBBP, SLC24A3, RNF26, PPP2R5C, SREBF1, HDAC1, HDAC7, PPARGC1A, TLK1, TSC2, ABLIM3, MIB1, SAV1, SH3GL2, CAB39, SLC2A4, SIK3, PATL1, PPME1, SMARCC1, EP300, MAPT, GABARAPL2, SNRK, PPP1R13L,
PSMG1, STK4, NCBP3, PC, MBP, ACACA, CGN, PLEKHB1, TRAK1, POU2AF2, WDR64, YWHAQ, B3GAT2, ATIC, PPP4R3A, STRADB, CDK16, FOXR1, HSPA4, ITPR3, TAOK3, SMARCC2, ITM2B, TBC1D1, VSIG2,
CSNK1A1, VCP, TCF20, CRTC1, LATS2, TBC1D14

Kinase: SIK2 (salt inducible kinase 2)
